Organism: Mus musculus
Source: DIANA-TarBase v9

Targets supported by HITS-CLIP (20):
- Ap3d1 (adaptor-related protein complex 3, delta 1 subunit)
- Atxn7l1 (ataxin 7-like 1)
- Brca2 (breast cancer 2, early onset)
- Celf1 (CUGBP, Elav-like family member 1)
- Csnk2a1 (casein kinase 2, alpha 1 polypeptide)
- Elovl1 (ELOVL fatty acid elongase 1)
- Hnrnpul2 (heterogeneous nuclear ribonucleoprotein U-like 2)
- Icmt (isoprenylcysteine carboxyl methyltransferase)
- Lrrc8c (leucine rich repeat containing 8 family, member C)
- Mllt6 (myeloid/lymphoid or mixed-lineage leukemia; translocated to, 6)
- Pdik1l (PDLIM1 interacting kinase 1 like)
- Rps6ka1 (ribosomal protein S6 kinase A1)
- Safb (scaffold attachment factor B)
- Sfpq (splicing factor proline/glutamine rich (polypyrimidine tract binding protein associated))
- Slc25a5 (solute carrier family 25 (mitochondrial carrier, adenine nucleotide translocator), member 5)
- Stxbp3 (syntaxin binding protein 3)
- Tbl1xr1 (Tbl1x/y related 1)
- Tnfrsf23 (tumor necrosis factor receptor superfamily, member 23)
- Upf1 (UPF1 RNA helicase and ATPase)
- Yes1 (YES proto-oncogene 1, Src family tyrosine kinase)

microRNA: mmu-miR-670-5p
